Organism: Xenopus tropicalis
Source: Gene Ontology annotations
Aspect: biological process
Evidence codes: IBA biological aspect of ancestor; ISS sequence or structural similarity

Genes annotated directly (2):
- styxl1 (serine/threonine/tyrosine interacting-like 1): involved in, IBA
- usp10 (ubiquitin specific peptidase 10): acts upstream of or within, ISS

GO term: negative regulation of cytoplasmic stress granule assembly
Any process that stops or decreases the rate, frequency or extent of cytoplasmic stress granule assembly, the aggregation, arrangement and bonding together of proteins and RNA molecules to form a cytoplasmic stress granule.
Identifier: GO:0062030
Parent terms: is a regulation of cytoplasmic stress granule assembly; is a negative regulation of organelle assembly
Regulates: negatively regulates cytoplasmic stress granule assembly
